Organism: Rattus norvegicus
Source: Gene Ontology annotations
Aspect: molecular function
Evidence codes: IBA biological aspect of ancestor; IDA direct assay; IEA electronic annotation; ISO sequence orthology; ISS sequence or structural similarity

Genes annotated directly (4):
- Padi1: enables, IDA PMID:12392711; IDA PMID:9738944; IEA; IBA; 1 more
- Padi2: enables, IDA PMID:12392711; IEA; ISS; ISO
- Padi3: enables, IDA PMID:12392711; IDA PMID:9192727; IEA; ISS; 2 more
- Padi4: enables, IDA PMID:12392711; IDA PMID:9738944; IEA; ISS; 1 more

Shown not to apply (1):
- Padi6: contributes to, ISO | enables, IBA

GO term: protein-arginine deiminase activity
Catalysis of the reaction: H2O + L-arginyl-[protein] = L-citrullyl-[protein] + NH4+, resulting in citrullination of the target protein. This reaction is calcium-dependent.
Identifier: GO:0004668
Parent terms: is a hydrolase activity, acting on carbon-nitrogen (but not peptide) bonds, in linear amidines
Child terms with annotated genes: histone arginine deiminase activity (2)
